Fatty acid biosynthesis
Danio rerio, FishEnrichr library KEGG 2019

Set type: genes taking part in a curated pathway

Genes (16):
- acsl6 (acyl-CoA synthetase long chain family member 6)
- acsl1b (acyl-CoA synthetase long chain family member 1b)
- acsl4b (acyl-CoA synthetase long chain family member 4b)
- acsbg1 (acyl-CoA synthetase bubblegum family member 1)
- acacb (acetyl-CoA carboxylase beta)
- olah (oleoyl-ACP hydrolase)
- acsl1a (acyl-CoA synthetase long chain family member 1a)
- acaca (acetyl-CoA carboxylase alpha)
- oxsm (3-oxoacyl-ACP synthase, mitochondrial)
- acsl3b (acyl-CoA synthetase long chain family member 3b)
- acsl5 (acyl-CoA synthetase long chain family member 5)
- acsbg2 (acyl-CoA synthetase bubblegum family member 2)
- acsl4a (acyl-CoA synthetase long chain family member 4a)
- mcat (malonyl CoA:ACP acyltransferase (mitochondrial))
- acsl3a (acyl-CoA synthetase long chain family member 3a)
- fasn (fatty acid synthase)
